# diacylglycerol diphosphate phosphatase activity

Organism: Canis lupus familiaris
Source: Gene Ontology annotations
Aspect: molecular function
Evidence codes: IEA electronic annotation

Catalysis of the reaction: a 1,2-diacyl-sn-glycerol 3-diphosphate + H2O = a 1,2-diacyl-sn-glycerol 3-phosphate + phosphate.

Genes annotated directly (3):
- PLPP1 (phospholipid phosphatase 1): enables, IEA
- PLPP5 (phospholipid phosphatase 5): enables, IEA
- PLPP4 (phospholipid phosphatase 4): enables, IEA

Identifier: GO:0000810
Synonyms: DGPP phosphatase activity; DGPP phosphohydrolase activity; diacylglycerol pyrophosphate phosphatase activity
Parent terms: is a pyrophosphatase activity
